Relations of Homo sapiens NBEAL1 in curated interaction databases, through Pathway Commons

NBEAL1 interacts with AP1S2 (IntAct/BioGRID) [PMID 26496610]; ATG9A (BioGRID) [PMID 34369648]; CHMP4B (IntAct/BioGRID) [PMID 26496610]; CNTROB (IntAct/BioGRID) [PMID 26496610]; HIF1A (IntAct/BioGRID) [PMID 26496610]; HNRNPA1 (IntAct/BioGRID) [PMID 26496610]; HNRNPU (IntAct/BioGRID) [PMID 26496610]; KCNE3 (BioGRID) [PMID 33961781]; KIF1C (IntAct/BioGRID) [PMID 26496610]; NEK7 (IntAct) [PMID 26496610]; NPTN (BioGRID) [PMID 33961781]; NUP155 (BioGRID) [PMID 34079125]; PRNP (BioGRID) [PMID 36543142]; RGMA (IntAct/BioGRID) [PMID 26496610]; SDC2 (IntAct/BioGRID) [PMID 28514442, 33961781]; VIRMA (BioGRID) [PMID 29507755]; VPS35 (IntAct) [PMID 24980502].